Organism: Mus musculus
Source: Enrichr library Allen Brain Atlas
Set type: genes expressed above or below the brain average in a brain structure
Resource: http://www.brain-map.org/

Up-regulated or higher (301):
Abca1, Abhd12b, Abra, Acmsd, Adam30, Adamts19, Adcyap1, Adgrf5, Adgrv1, Agpat4, Aldh1a1, Aldh1l1, Alk, Amn, Amotl1, Ankrd24, Apba1, Arhgap29, Arhgap6, Aspa, Atad5, Ate1, Atpaf1, B3galt4, Batf3,
Bnip2, Bpifb3, Bud23, C1ORF158, C4ORF47, C4ORF51, C8ORF76, C9ORF152, Cachd1, Capn13, Capza1, Carmil3, Cbln4, Cd83, Cdhr2, Ces5a, Cfap251, Cftr, Cgn, Chaf1a, Chrna1, Chrna4, Chrnb3, Chst3, Clgn,
Clptm1l, Clrn1, Clu, Cnksr3, Cntnap4, Col11a1, Crebzf, Csrp1, Ctps1, Ctxn2, CYP2F1, Dcstamp, Ddah1, Ddc, Cit, Dipk1c, Dlk1, Dnaaf19, Dnajc3, Dnhd1, Dppa5a, Drc11, Drd2, Eml2, En1,
Entrep1, Ergic2, F2r, Fabp1, Fah, Fam161a, Fam184a, Fam3b, Fam76b, Fgf16, Fhdc1, Fhip1a, Fkbp10, Foxa1, Fzd9, Gabra4, Galk2, Gc, Gbe1, Gch1, Rgs16, Gdf11, Gfra4, Ghdc, Ghsr,
Gjc1, Gjc3, Gkap1, Glra3, Glul, Gpr146, Gpr82, Grb10, Grid2ip, Grin3a, Gtsf1l, Gucy2c, Has2, Hmx3, Icam4, Igsf10, Il12a, Il5, Il9r, Iqcj, Iqck, Irag1, Iscu, Isg20, Isl2,
Itgae, Kcnd3, Kcnh8, Kcns3, KIAA1804, Klhl1, Klk10, Klrd1, Kntc1, Krt16, Lamp2, Lat, Lca5l, Lcn8, Lef1, Lix1, Lrch1, Lrrc24, Lrrc3b, Lrrc8b, Lrtm2, Lss, Ltbp1, Ly6d, Lyzl4,
Mageh1, Magohb, Map4k2, Ebf3, Mboat1, Mefv, Mex3d, Mlycd, Mobp, Mog, Mrgprd, Naa50, Ncapg, Nedd9, Nell1, Nenf, Npas1, Nsun4, Ntn1, Ntng1, Ntsr1, Nudt7, Nup155, Olig1, Opalin,
Oprk1, Or4k1, Or51b6, Or52i2, Or6a2, Ovca2, Oxnad1, Pbx3, Pcdh11x, Pcdh9, Pcdhb3, Pdcd1, Pglyrp1, Pigl, Pitx2, Pla2g1b, Pla2g4a, Pla2r1, Plb1, Plekha8, Plekhg1, Pms1, Poc1b, Poldip3, Postn,
Pou4f3, Ppm1n, Ppp3r2, Prkcd, Prkd1, Prmt2, Prpf40b, Pth1r, Ptpn7, Qdpr, Rab37, Ramp3, Rasl11a, Rbms3, Rcan2, Recql, REG1B, Ret, Rgr, Rhcg, Ribc1, Rln3, Rnase12, Rnase9, Rpgr,
Rps8, Scg2, Scgb3a1, Scx, Sdc2, Serpine2, Sh3d19, Shd, Shisal1, Slc10a1, Slc10a4, Slc17a6, Slc18a2, Slc22a15, Slc22a16, Slc22a2, Slc25a41, Slc45a1, Slc45a2, Slc6a11, Slc6a16, Slc6a3, SLCO1B3, Slitrk6, Snapc5,
Socs6, Spats2l, Spo11, Spsb2, Srpk3, Srpx, St6galnac1, Surf6, Syt9, Tacc3, Tacr3, Tbc1d10b, Tcf7l2, Tdp1, Tecta, Tektl1, Tfcp2l1, Th, Themis, Tiprl, Tlr9, Tmbim6, Tmprss3, Tnnt1, Tonsl,
TP63, Tph1, Trit1, Tsks, Tspan2, Ttll10, Tubgcp3, Tufm, Twist2, Ube3d, Ugt1a1, UGT1A4, Vangl1, Vash2, Vav3, Vgll1, Vwce, Vwde, Xylt2, Ydjc, Zdhhc22, Zfhx3, Zfp14, ZNF43, ZNF773,
Zyg11a

Down-regulated or lower (300):
Gpam, Igsf6, Fam107a, Hfm1, Rnps1, Pard3b, Prss38, Slco1c1, Bcl2a1a, Tspyl5, Tpm3, Nufip1, Il2rb, ZNF282, Rabl3, Nagk, Bola1, Polr2g, Egfl6, C1qtnf3, Mcoln3, Bmpr1a, Cln8, Stx19, Mdk,
Gabpb2, C1ORF64, Fasl, Dtna, Rnf41, Htr5a, Gtf2a1, Lmnb2, Celsr1, Gbp7, Scamp4, Rhpn1, Iqcf5, Ccdc121, Cep192, Cnot8, HIST1H2BI, Gata4, Tagln2, Slc30a4, Cd53, Hyls1, C20ORF195, Ankdd1b, Slc67a2,
Hsf2, Tnfsf8, Crtam, Chst4, Ccn4, Cnksr2, Hspb6, Tor3a, Stk36, Gucy2d, Dapp1, Kel, Mpp4, Pdlim4, Galnt4, Slc5a7, Zbtb35, Ppef1, Sephs2, Mucl3, Txlng, Pcif1, Tigd4, Dedd2, C11ORF86,
CXORF66, Tbl1x, Tbx15, Trib1, Neu2, Dpp3, Foxi3, Crh, Rnf38, Pcdhgb6, Sall3, Or1m1, Col4a6, Ppwd1, Sdr42e1, Hoxa4, Frem2, Fsip1, Dscam, Pygm, Slc24a1, Psmd12, COMMD3-BMI1, Smo, Zdhhc13,
Rtn4ip1, Ccdc39, Gbp2, Suox, Prlhr, Smoc2, Cyb5rl, C20ORF173, Ttll6, Gbp4, Cyp26b1, Mpeg1, Arhgap17, Pcdhgb7, Gcnt2, Layn, Pcdhga1, Barhl1, Capza3, Cenpn, G2e3, Pak6, Sema3a, Abhd2, Brms1,
Cmtm7, Commd2, Cop1, Ecm2, Trdn, Glis3, Awat1, Prelp, Klf11, Glod5, Socs3, Tnfaip8, Slc4a11, Pnrc2, Arhgap9, C15ORF43, Amz1, Leo1, Grxcr2, Cd84, Tfap2b, KIAA0101, Cdca2, Greb1l, Dennd4c,
Susd3, Pear1, Tmem215, Abcg2, Gpx7, Rab8b, Ltbp2, Rps6ka2, Myorg, Abcg8, Polr2e, Mapkapk3, Prkca, Nras, Prss22, Trmt9b, Tbpl2, Plscr4, Gemin5, Nfam1, Notch2, Cfi, Mctp1, Cflar, Robo4,
Liph, Mcm6, Ascc3, Ppil6, Hoxd4, Pdia2, Uba1, Gmppb, Dnase1l1, Fpgt, Cd38, Gipc2, Bag4, Pgm2, C2ORF81, Rfx2, Gca, Gpr176, Krt75, Guca1a, Slc16a2, Casp8, KIAA0391, Chst15, Tspan31,
Elf3, Stk40, Odad3, Mapk4, Nubp2, Anxa2, Apex2, Zdhhc1, Tm2d2, Tm9sf1, Pgap3, Hoxc13, Polq, Adora1, Spmip8, Prg2, Lhfpl1, Hdac10, Ube2g2, Padi1, Dusp18, Msn, Krt20, Pcsk5, Tor1a,
Spef2, Nipa2, Cacng1, Cdx2, S100a4, Il10ra, Atl2, Or56a4, Fcho2, Rc3h1, Adora2b, Gdf9, Hoxb2, Usp53, Zfp516, Bsnd, Laptm4b, Prdx6, Hspb2, Tmem74, Hunk, Sfrp1, Btk, Baz1a, Mpp7,
Igbp1, Id2, Cd36, Pycr1, Espnl, Zfp608, Hsd11b2, Hes2, Btg3, Ephx1, Tmem52, Mob1b, Snx11, Rspo2, Nufip2, Hebp2, Kdm5c, C17ORF67, Akr1b10, Hoxa7, Actn4, Slamf9, Lrrc43, Stxbp2, Gpr174,
B3gnt2, C16ORF46, Tmem37, Ly6g5c, Stard13, Fgd4, Pde1c, Nup153, Il21r, Supt7l, Smad3, Rbp1, Foxs1, Tada2a, Hand1, Dhtkd1, KIF4A, Sp110, Mrps18c, Kng1, Islr2, Mpz, Aox1, Gm2a, Klhdc8b

Gene list: intermediate stratum of p2B
